# regulation of translational termination

Organism: Rattus norvegicus
Source: Gene Ontology annotations
Aspect: biological process
Evidence codes: IEA electronic annotation; ISO sequence orthology; ISS sequence or structural similarity

Any process that modulates the frequency, rate or extent of translational termination.

Genes annotated directly (5):
- Upf1 (UPF1, RNA helicase and ATPase): involved in, IEA; ISO
- Shfl (shiftless antiviral inhibitor of ribosomal frameshifting): involved in, ISS; ISO
- Ogfod1 (2-oxoglutarate and iron-dependent oxygenase domain containing 1): involved in, ISO
- Etf1 (eukaryotic translation termination factor 1): involved in, IEA; ISO
- Gspt1 (G1 to S phase transition 1): involved in, IEA; ISO

Further genes annotated to more specific terms (2):
Eif5a2, Jmjd4

Identifier: GO:0006449
Parent terms: is a regulation of translation; is a regulation of protein-containing complex disassembly
Regulates: regulates translational termination
Child terms with annotated genes: positive regulation of translational termination (2)
